peptide metabolic process
Macaca mulatta, Gene Ontology annotations

The chemical reactions and pathways involving peptides, compounds of two or more amino acids where the alpha carboxyl group of one is bound to the alpha amino group of another.

Identifier: GO:0006518
Synonyms: peptide metabolism
Parent terms: is a metabolic process
Child terms with annotated genes: peptide modification (6); peptide biosynthetic process (14); peptide catabolic process (19); peptide stabilization (1)
Aspect: biological process
Evidence codes: IBA biological aspect of ancestor; IEA electronic annotation; ISS sequence or structural similarity

Genes annotated directly (3):
- ABCB9 (ATP binding cassette subfamily B member 9): involved in, IEA
- PAM (peptidylglycine alpha-amidating monooxygenase): involved in, IEA
- MME (membrane metalloendopeptidase): involved in, ISS

Genes annotated directly: involved in, IBA (5):
- CPZ (carboxypeptidase Z)
- CPM (carboxypeptidase M)
- CPE (carboxypeptidase E)
- CPN1 (carboxypeptidase N subunit 1)
- CPD (carboxypeptidase D)

Shown not to apply (1):
- AEBP1 (AE binding protein 1): involved in, IBA

Further genes annotated to more specific terms (38):
ERAP2, ADAMTS13, NPEPPS, LANCL3, HAGH, GCLC, ECE1, KLK5, ENPEP, CTSH, DMD, NAALADL1, SLC1A1, LANCL1, LVRN, FURIN, GCLM, PCSK1, PCSK5, TRHDE, LTA4H, IDE, LANCL2, GGT1, SLC1A2,
TAPBP, ANPEP, TPP1, LNPEP, ELANE, BDH2, ACE, CPQ, ERAP1, LOC700936, GSS, MGST2, CPA4
